# vulB2

Organism: Caenorhabditis elegans
Source: WormBase anatomy annotations

adult vulval toroid cell, B2.

Genes expressed here (60):
- sca-1 (Calcium-transporting ATPase): WBPaper00004551
- egl-26 (Egg-laying defective protein 26): WBPaper00005103; WBPaper00025135; WBPaper00032452; 1 more
- cdf-1 (Cation diffusion facilitator family protein 1;Zinc transporter 1): WBPaper00005255
- lpr-3 (Lipocalin domain-containing protein): WBPaper00060377
- ins-7 (Insulin-like peptide 7;putative insulin-like peptide beta-type 4): WBPaper00004623
- unc-73 (CRAL-TRIO domain-containing protein;DH domain-containing protein;Rho guanine nucleotide exchange factor 26;Triple functional domain protein): WBPaper00003027
- daf-12 (Nuclear hormone receptor HR3;Nuclear hormone receptor family member daf-12): WBPaper00004181
- noah-1 (uncharacterized protein): WBPaper00060377
- alx-1 (Apoptosis-linked gene 2-interacting protein X 1): WBPaper00026869
- sur-2 (Mediator of RNA polymerase II transcription subunit 23): WBPaper00002286
- dre-1 (F-box domain-containing protein;F-box protein dre-1): WBPaper00029151
- mab-20 (Semaphorin-2A): WBPaper00003939
- rfl-1 (NEDD8-activating enzyme E1 catalytic subunit): WBPaper00033469
- lin-25 (Protein lin-25): WBPaper00003330
- egl-18 (Putative transcription factor egl-18): WBPaper00005609; WBPaper00006429
- sel-8 (Protein lag-3): uncertain, WBPaper00004207
- itr-1 (Inositol 1,4,5-trisphosphate receptor itr-1): WBPaper00003693
- lin-36 (Protein lin-36): WBPaper00003632
- csk-1 (Serine-threonine/tyrosine-protein kinase catalytic domain-containing protein;Tyrosine-protein kinase csk-1): WBPaper00005681
- gpb-1 (Guanine nucleotide-binding protein subunit beta-1;WD_REPEATS_REGION domain-containing protein): WBPaper00002525
- lin-11 (Protein lin-11): WBPaper00004906; WBPaper00005954; WBPaper00032452
- rabi-1 (GDP/GTP exchange factor Sec2 N-terminal domain-containing protein): WBPaper00005281
- lin-29 (C2H2-type domain-containing protein;Zinc finger transcription factor lin-29): uncertain, WBPaper00002521
- baz-2 (Bromodomain adjacent to zinc finger domain protein 2): WBPaper00003499; WBPaper00003997
- eor-2 (EOR-2): WBPaper00005344
- src-1 (Tyrosine protein-kinase src-1): WBPaper00005681
- mrp-1 (ABC-type glutathione-S-conjugate transporter): WBPaper00002619; WBPaper00026626
- dab-1 (PID domain-containing protein): WBPaper00006219
- mig-2 (Ras-related C3 botulinum toxin substrate 1;Signal recognition particle protein): WBPaper00002878
- nas-37 (Zinc metalloproteinase nas-37): WBPaper00024579
- sym-1 (Leucine-rich repeat-containing protein let-4): WBPaper00060366
- hda-1 (Histone deacetylase 1): WBPaper00043890
- let-60 (Ras protein let-60): WBPaper00003049
- rcan-1 (Calcipressin-like protein): WBPaper00005829
- gsa-1 (Guanine nucleotide-binding protein G(s) subunit alpha): uncertain, WBPaper00002864
- let-413 (PDZ domain-containing protein;Protein Scribble homolog let-413): WBPaper00004214
- dpy-31 (Zinc metalloproteinase dpy-31): WBPaper00024637
- vang-1 (Vang-like protein): WBPaper00032129
- sax-7 (Fibronectin type-III domain-containing protein;Neuroglian)
- evl-20 (ADP-ribosylation factor-like protein 2): WBPaper00005256
- sqv-7 (UDP-sugar transporter sqv-7): WBPaper00005540
- best-13 (Bestrophin homolog 13): WBPaper00046933
- F44B9.5 (Lipid droplet-regulating VLDL assembly factor AUP1 homolog): WBPaper00005281
- daf-3 (Smad protein daf-3): uncertain, WBPaper00002915
- pop-1 (Protein pop-1): WBPaper00002998
- ubq-2 (Ubiquitin): uncertain, WBPaper00002284
- cht-3 (Chitinase-like protein C25A8.4): WBPaper00005281
- dhs-31 (C-factor): WBPaper00013312; WBPaper00032452
- smp-1 (Sema domain-containing protein;Semaphorin-1A): WBPaper00025240
- cdh-3 (Cadherin-3): WBPaper00002636
- par-3 (PDZ domain-containing protein;Partitioning defective protein 3): WBPaper00024262
- nhr-67 (Nuclear hormone receptor family member nhr-67): WBPaper00029327
- ins-4 (putative insulin-like peptide beta-type 1): WBPaper00004623
- sqv-1 (UDP-glucuronate decarboxylase): WBPaper00005540
- nck-1 (NCK (Non-Catalytic region of tyrosine Kinase) adaptor protein family): WBPaper00038275
- plx-1 (Sema domain-containing protein): WBPaper00005257; WBPaper00025151; WBPaper00025240
- sel-2 (Putative neurobeachin homolog): WBPaper00028987 | uncertain, WBPaper00005281
- pry-1 (Axin-like protein pry-1): uncertain, WBPaper00005278
- nid-1 (Nidogen): WBPaper00004414
- ceh-2 (Homeobox protein ceh-2): WBPaper00046933 | uncertain, WBPaper00013312

Genes expressed here: WBPaper00028754 (4):
grd-5, grl-10, grl-15, grl-4

Genes expressed here: WBPaper00065564 (4):
sma-1 spc-1 unc-70 vab-10

Further genes annotated to more specific terms (2):
- mab-5 (Homeobox protein mab-5)
- nhr-57 (Nuclear hormone receptor family member nhr-57)

Identifier: WBbt:0006764
Parent terms: is a vulval cell
Child terms with annotated genes: vulB2 posterior (2); vulB2 anterior (1)
